GO term: Kdo2-lipid A biosynthetic process
Species: Escherichia coli K-12
Database: Gene Ontology annotations
Description: The chemical reactions and pathways resulting in the formation of Kdo2-lipid A, a lipopolysaccharide (LPS) component.
Identifier: GO:0036104
Synonyms: 3-deoxy-d-manno-octulosonic acid-lipid A biosynthesis; Kdo2-lipid A anabolism; Kdo2-lipid A biosynthesis; Kdo2-lipid A formation; Kdo2-lipid A synthesis
Parent terms: is a phospholipid biosynthetic process; is a glycolipid biosynthetic process; is a dicarboxylic acid biosynthetic process; is a lipooligosaccharide biosynthetic process; is a fatty acid derivative biosynthetic process
Aspect: biological process
Evidence codes: IDA direct assay; IEA electronic annotation; IMP mutant phenotype

Genes annotated directly (4):
- lpxM (Lipid A biosynthesis myristoyltransferase): involved in, IDA PMID:9099672; IEA
- lpxL (lauroyl acyltransferase): involved in, IEA
- waaA (KDO transferase): involved in, IEA
- lpxP (palmitoleoyl acyltransferase): acts upstream of or within, IMP PMID:11830594 | involved in, IEA
